GO term: chemotropism
Species: Saccharomyces cerevisiae S288C
Database: Gene Ontology annotations
Description: The movement of an organism, or part of an organism, in response to an external chemical gradient, usually toward or away from it.
Identifier: GO:0043577
Parent terms: is a tropism; part of response to chemical
Aspect: biological process
Evidence codes: IMP mutant phenotype

Genes annotated directly (4):
- FAR1 (cyclin-dependent protein serine/threonine kinase inhibiting protein FAR1): involved in, IMP (part of response to pheromone triggering conjugation with cellular fusion) PMID:10087263; IMP (part of response to pheromone triggering conjugation with cellular fusion) PMID:7490290
- CDC24 (Rho family guanine nucleotide exchange factor CDC24): involved in, IMP (part of response to pheromone triggering conjugation with cellular fusion) PMID:9428768
- SCP160 (Scp160p): involved in, IMP PMID:22832273
- STE4 (G protein subunit beta): involved in, IMP (part of response to pheromone triggering conjugation with cellular fusion) PMID:10087263; IMP PMID:23613469
